Organism: Mus musculus
Source: Gene Ontology annotations
Aspect: biological process
Evidence codes: IBA biological aspect of ancestor; IEA electronic annotation; ISO sequence orthology

Genes annotated directly (3):
- Pon3 (paraoxonase 3): involved in, IBA; IEA; ISO
- Pon1 (paraoxonase 1): involved in, IBA; IEA; ISO
- Pon2 (paraoxonase 2): involved in, IBA; IEA; ISO

GO term: lactone catabolic process
The chemical reactions and pathways resulting in the breakdown of lactone.
Identifier: GO:1901335
Synonyms: lactone breakdown; lactone catabolism; lactone degradation
Parent terms: is a catabolic process; is a lactone metabolic process
